Organism: Homo sapiens
Source: miEAA, miRWalk GO mature

microRNAs (28):
hsa-miR-1-3p, hsa-miR-101-3p, hsa-miR-122-5p, hsa-miR-124-3p, hsa-miR-125b-5p, hsa-miR-128-3p, hsa-miR-130b-3p, hsa-miR-141-3p, hsa-miR-150-5p, hsa-miR-155-5p, hsa-miR-16-5p, hsa-miR-197-3p, hsa-miR-200a-3p, hsa-miR-200b-3p, hsa-miR-200c-3p, hsa-miR-205-5p, hsa-miR-21-5p, hsa-miR-222-3p, hsa-miR-26b-5p, hsa-miR-27a-3p, hsa-miR-296-3p, hsa-miR-335-5p, hsa-miR-375-3p, hsa-miR-377-3p, hsa-miR-378a-3p,
hsa-miR-429, hsa-miR-484, hsa-miR-9-5p

microRNA set: GO0031667 response to nutrient levels
